# Behavioral Symptoms

Organism: Homo sapiens
Source: DisGeNET, all sources
Class: Sign or Symptom

Score below 0.1, mostly text-mined (45):
- APOE (apolipoprotein E)
- BCHE (butyrylcholinesterase)
- SLC6A4 (solute carrier family 6 member 4)
- GRM5 (glutamate metabotropic receptor 5)
- SNAP25 (synaptosome associated protein 25)
- ABCA3 (ATP binding cassette subfamily A member 3)
- ACHE (acetylcholinesterase (Yt blood group))
- AIF1 (allograft inflammatory factor 1)
- AKT1 (AKT serine/threonine kinase 1)
- BDNF (brain derived neurotrophic factor)
- CARS1 (cysteinyl-tRNA synthetase 1)
- CHAT (choline O-acetyltransferase)
- COMT (catechol-O-methyltransferase)
- FBLN2 (fibulin 2)
- FGFR1 (fibroblast growth factor receptor 1)
- FLNB (filamin B)
- FMR1 (fragile X messenger ribonucleoprotein 1)
- IL1A (interleukin 1 alpha)
- IL1B (interleukin 1 beta)
- IL6 (interleukin 6)
- IL10 (interleukin 10)
- ITGAM (integrin subunit alpha M)
- MAP2 (microtubule associated protein 2)
- NOS1 (nitric oxide synthase 1)
- PAM (peptidylglycine alpha-amidating monooxygenase)
- PTPRC (protein tyrosine phosphatase receptor type C)
- SOD1 (superoxide dismutase 1)
- THAS (thoracoabdominal syndrome)
- TNF (tumor necrosis factor)
- TSC2 (TSC complex subunit 2)
- TTR (transthyretin)
- VGF (VGF nerve growth factor inducible)
- USO1 (USO1 vesicle transport factor)
- BAG3 (BAG cochaperone 3)
- FST (follistatin)
- NXF1 (nuclear RNA export factor 1)
- METAP2 (methionyl aminopeptidase 2)
- SEC14L2 (SEC14 like lipid binding 2)
- TREM2 (triggering receptor expressed on myeloid cells 2)
- EAF2 (ELL associated factor 2)
- GTF2IRD2 (GTF2I repeat domain containing 2)
- LRRK2 (leucine rich repeat kinase 2)
- MCIDAS (multiciliate differentiation and DNA synthesis associated cell cycle protein)
- MIR192 (microRNA 192)
- PSC (Cholangitis, primary sclerosing)

UMLS: C0004941
